GO0016310 phosphorylation
Homo sapiens, miEAA, miRWalk GO mature

microRNAs (56):
- hsa-miR-335-5p
- hsa-miR-93-5p
- hsa-miR-26b-5p
- hsa-miR-185-5p
- hsa-miR-615-3p
- hsa-miR-7-5p
- hsa-miR-302b-3p
- hsa-miR-769-3p
- hsa-miR-302d-3p
- hsa-miR-324-5p
- hsa-miR-331-3p
- hsa-miR-101-3p
- hsa-miR-18a-3p
- hsa-miR-425-5p
- hsa-miR-215-5p
- hsa-miR-196a-5p
- hsa-miR-144-3p
- hsa-miR-106b-5p
- hsa-miR-484
- hsa-miR-132-3p
- hsa-miR-92b-3p
- hsa-miR-222-3p
- hsa-miR-149-3p
- hsa-miR-186-5p
- hsa-miR-744-5p
- hsa-miR-124-3p
- hsa-miR-192-5p
- hsa-miR-155-5p
- hsa-miR-145-5p
- hsa-miR-143-3p
- hsa-miR-302a-3p
- hsa-miR-1226-3p
- hsa-miR-758-3p
- hsa-miR-193b-3p
- hsa-miR-454-3p
- hsa-miR-122-5p
- hsa-miR-32-5p
- hsa-miR-92a-3p
- hsa-miR-100-5p
- hsa-miR-99a-5p
- hsa-miR-99b-5p
- hsa-miR-16-5p
- hsa-miR-24-3p
- hsa-miR-455-3p
- hsa-miR-10a-5p
- hsa-miR-30b-5p
- hsa-miR-20a-5p
- hsa-miR-302c-3p
- hsa-miR-451a
- hsa-miR-500a-3p
- hsa-miR-130b-3p
- hsa-miR-181b-5p
- hsa-miR-148b-3p
- hsa-miR-125b-5p
- hsa-miR-103a-3p
- hsa-miR-15a-5p
